glycogen biosynthetic process
Homo sapiens, Harmonizome dataset GO Biological Process Annotations 2023

The chemical reactions and pathways resulting in the formation of glycogen, a polydisperse, highly branched glucan composed of chains of D-glucose residues. (Gene Ontology, GO_0005978)

Link: http://amigo.geneontology.org/amigo/term/GO_0005978
Set type: biological process
Association: gene-biological process associations from curated gene annotations
Measurement: association by literature curation

Genes (10):
NHLRC1, GYS1, PER2, GYG1, NR1D1, GYG2, PPP1R3C, GYS2, GBE1, UGP2
